Organism: Homo sapiens
Source: CellMarker 2.0
Tissue: Rectum
Condition: normal

Marker genes (4):
- IL7R (interleukin 7 receptor): experiment (PMID 33359089)
- DUSP1 (dual specificity phosphatase 1): experiment (PMID 33359089)
- TNF (tumor necrosis factor): experiment (PMID 33359089)
- FOS (Fos proto-oncogene, AP-1 transcription factor subunit): experiment (PMID 33359089)

Cell type: Activated T cell, Rectum
Cell Ontology: CL:0000084
Papers: Single-Cell Transcriptional Survey of Ileal-Anal Pouch Immune Cells From Ulcerative Colitis Patients. Gastroenterology 2020 (PMID 33359089)
